phagolysosome assembly
Rattus norvegicus, Gene Ontology annotations

The process that results in the fusion of a phagosome, a vesicle formed by phagocytosis, with a lysosome.

Identifier: GO:0001845
Parent terms: is a lysosome organization; is a vesicle organization; is a organelle assembly; part of phagocytosis; part of phagosome maturation
Child terms with annotated genes: phagosome-lysosome fusion (12); phagolysosome assembly involved in apoptotic cell clearance (1)
Aspect: biological process
Evidence codes: IBA biological aspect of ancestor; IEA electronic annotation; ISO sequence orthology

Genes annotated directly (5):
- Coro1a (coronin 1A): involved in, IEA; ISO
- Myo7a (myosin VIIA): acts upstream of or within, ISO
- P2rx7 (purinergic receptor P2X 7): acts upstream of or within, ISO
- Rab14 (RAB14, member RAS oncogene family): involved in, IBA
- Srpx (sushi-repeat-containing protein, X-linked): acts upstream of or within, ISO | involved in, IBA

Further genes annotated to more specific terms (12):
- Arl8b (ARF like GTPase 8B)
- Cln3 (CLN3 lysosomal/endosomal transmembrane protein, battenin)
- Pikfyve (phosphoinositide kinase, FYVE-type zinc finger containing)
- Pla2g5 (phospholipase A2, group V)
- Rab20 (RAB20, member RAS oncogene family)
- Rab34 (RAB34, member RAS oncogene family)
- Rab39a (RAB39A, member RAS oncogene family)
- Rab7a (RAB7A, member RAS oncogene family)
- Rab7b (Rab7b, member RAS oncogene family)
- Spg11 (SPG11 vesicle trafficking associated, spatacsin)
- Syt7 (synaptotagmin 7)
- Tmem175 (transmembrane protein 175)
